Organism: Xenopus laevis
Source: Alliance of Genome Resources disease annotations
Evidence codes: IEA electronic annotation

Associated genes (1):
- pigs.L (phosphatidylinositol glycan anchor biosynthesis class S L homeolog): implicated via orthology, IEA based on PIGS (Hsa)

Disease: developmental and epileptic encephalopathy 95
A developmental and epileptic encephalopathy characterized by severely impaired global development, hypotonia, weakness, ataxia, coarse facial features, and intractable seizures that has material basis in homozygous or compound heterozygous mutation in the PIGS gene on chromosome 17q11.
Identifier: DOID:0070382
Synonyms: DEE95; early infantile epileptic encephalopathy 95; glycosylphosphatidylinositol biosynthesis defect 18; GPIBD18; GPI biosynthesis defect-18; PIGS-RELATED CONDITION
Parent terms: is a autosomal recessive disease; is a developmental and epileptic encephalopathy; is a Glycosylphosphatidylinositol Deficiency
